Short Rib-Polydactyly Syndrome
Homo sapiens, Enrichr library GeDiPNet 2023

Set type: genes associated with a disease
Resource: http://gedipnet.bicnirrh.res.in/

Genes (24):
CEP120 CILK1 DYNC2H1 DYNC2I1 DYNC2I2 DYNC2LI1 DYNLT2B EVC2 FLVCR1 IFT122 IFT140 IFT172 IFT43 IFT52 IFT54 IFT80 IFT81 INTU KIAA0586 NEK1 TTC21B TTC21B-AS1 WDR19 WDR35
